Organism: Rattus norvegicus
Source: Rat Genome Database disease ontology annotations
Evidence codes: ISO sequence orthology

Genes annotated directly (1):
- Patl2 (PAT1 homolog 2): ISO from OMIM; ISO from ClinVar PMID:24033266

Disease: oocyte/zygote/embryo maturation arrest 4
An oocyte/zygote/embryo maturation arrest that is characterized by phenotypic variability, with some oocytes exhibiting maturation arrest at the germinal vesicle stage and others at the metaphase I stage. In some patients, a few oocytes progress to polar body I; those oocytes either undergo fertilization failure or, in those that are fertilized, early embryonic arrest and that has material basis in homozygous or compound heterozygous mutation in the PATL2 gene on chromosome 15q21.1.
Identifier: DOID:0061306
Synonyms: oocyte maturation defect 4; OOMD4; OZEMA4
Parent terms: is a autosomal recessive disease; is a oocyte/zygote/embryo maturation arrest; is a Female Infertility
